GO term: 11-cis retinal binding
Species: Sus scrofa
Database: Gene Ontology annotations
Description: Binding to 11-cis retinal, an isomer of retinal that plays an important role in the visual process in most vertebrates. 11-cis retinal combines with opsin in the rods (scotopsin) to form rhodopsin or visual purple. Retinal is one of the three compounds that makes up vitamin A.
Identifier: GO:0005502
Synonyms: 11-cis retinaldehyde binding
Parent terms: is a retinal binding
Aspect: molecular function
Evidence codes: IEA electronic annotation; ISS sequence or structural similarity

Genes annotated directly (3):
- RHO (rhodopsin): enables, ISS
- OPN5 (opsin 5): enables, IEA
- ABCA4 (ATP binding cassette subfamily A member 4): enables, IEA
